Cap cells, Ovary
Drosophila melanogaster, singleCellBase

Papers: A single-cell atlas of the developingDrosophilaovary identifies folliclestem cell progenitors | A Progressive Somatic Cell Niche Regulates Germline Cyst Differentiation in the Drosophila Ovary
Tissue: Ovary

Markers, PMID 31919193 (3):
- hh (hedgehog)
- Him (Holes in muscle)
- tj (traffic jam)

Markers, PMID 33340458 (1):
bab1
